Organism: Homo sapiens
Source: miEAA, miRWalk GO mature

microRNAs (70):
hsa-let-7a-3p, hsa-let-7b-5p, hsa-miR-1-3p, hsa-miR-100-5p, hsa-miR-103a-3p, hsa-miR-10a-5p, hsa-miR-10b-5p, hsa-miR-122-5p, hsa-miR-124-3p, hsa-miR-129-5p, hsa-miR-144-3p, hsa-miR-148b-3p, hsa-miR-149-5p, hsa-miR-155-5p, hsa-miR-15b-5p, hsa-miR-16-5p, hsa-miR-17-5p, hsa-miR-181a-5p, hsa-miR-183-5p, hsa-miR-186-5p, hsa-miR-18a-3p, hsa-miR-192-5p, hsa-miR-195-5p, hsa-miR-196a-5p, hsa-miR-199a-5p,
hsa-miR-19b-3p, hsa-miR-204-5p, hsa-miR-21-5p, hsa-miR-215-5p, hsa-miR-216a-5p, hsa-miR-217-5p, hsa-miR-218-5p, hsa-miR-22-3p, hsa-miR-221-3p, hsa-miR-222-3p, hsa-miR-23b-3p, hsa-miR-24-3p, hsa-miR-25-3p, hsa-miR-26b-5p, hsa-miR-27a-3p, hsa-miR-27b-3p, hsa-miR-296-3p, hsa-miR-29a-3p, hsa-miR-30a-5p, hsa-miR-31-5p, hsa-miR-326, hsa-miR-335-5p, hsa-miR-340-5p, hsa-miR-34a-5p, hsa-miR-34b-3p,
hsa-miR-34b-5p, hsa-miR-34c-5p, hsa-miR-375-3p, hsa-miR-423-5p, hsa-miR-424-5p, hsa-miR-449a, hsa-miR-484, hsa-miR-520h, hsa-miR-577, hsa-miR-590-3p, hsa-miR-615-3p, hsa-miR-641, hsa-miR-7-5p, hsa-miR-744-5p, hsa-miR-760, hsa-miR-9-5p, hsa-miR-92a-3p, hsa-miR-92b-3p, hsa-miR-98-5p, hsa-miR-99a-5p

microRNA set: GO0030514 negative regulation of bmp signaling pathway
